Dv4 neuroblast
Drosophila melanogaster, FlyBase phenotype annotations (phenotypic class, or the anatomical structure affected)

Neuroblast 4 of the ventral deutocerebrum.

Identifier: FBbt:00005963
Parent terms: is a ventral deutocerebral neuroblast

Genes whose perturbation gives this phenotype (1):
- vnd (ventral nervous system defective): vnd<6> (embryonic stage 11) PMID:17038517
